abolished replication fork arrest at rDNA repeats
Schizosaccharomyces pombe, PomBase single-locus phenotype annotations

A cellular process phenotype observed in the vegetative growth phase of the life cycle in which replication fork arrest at abnormal replication fork arrest at sites within the eukaryotic rDNA repeat spacer does not occur.

Identifier: FYPO:0007206
Synonyms: abolished replication fork arrest at rDNA repeats during vegetative growth; abolished replication fork arrest at ribosomal DNA repeats; replication fork arrest at rDNA repeats abolished
Parent terms: is a abnormal replication fork arrest at rDNA repeats

Genes whose perturbation gives this phenotype (1):
- reb1 (RNA polymerase I transcription termination factor/ RNA polymerase II transcription factor Reb1): reb1delta (deletion, gel electrophoresis) PMID:18794373; reb1-186-504 (partial_amino_acid_deletion, Not assayed or wild type, gel electrophoresis) PMID:18794373; reb1-146-364 (partial_amino_acid_deletion, Not assayed or wild type, gel electrophoresis) PMID:18794373; 3 more
